# crouzon syndrome

Organism: Homo sapiens
Source: Harmonizome dataset DISEASES Text-mining Gene-Disease Association Evidence Scores
Set type: disease
Association: gene-disease associations from automated text-mining of biomedical literature
Measurement: association by text-mining

A craniosynostosis that involves premature fusion of certain skull bones. This early fusion prevents the skull from growing normally and affects the shape of the head and face. The disease is associated with mutations in the FGFR2 gene. (Human Disease Ontology, DOID_2339)

Genes (40):
- FGFR2 (fibroblast growth factor receptor 2)
- FGFR3 (fibroblast growth factor receptor 3)
- FGFR1 (fibroblast growth factor receptor 1)
- FGF1 (fibroblast growth factor 1)
- RPS6KB2 (ribosomal protein S6 kinase B2)
- IL11RA (interleukin 11 receptor subunit alpha)
- PYGO2 (pygopus family PHD finger 2)
- STRC (stereocilin)
- STRCP1 (stereocilin pseudogene 1)
- BGN (biglycan)
- FGF10 (fibroblast growth factor 10)
- MSX2 (msh homeobox 2)
- VPREB1 (V-set pre-B cell surrogate light chain 1)
- FGF4 (fibroblast growth factor 4)
- HOPX (HOP homeobox)
- RUNX2 (RUNX family transcription factor 2)
- FMN1 (formin 1)
- FGF7 (fibroblast growth factor 7)
- FRS2 (fibroblast growth factor receptor substrate 2)
- DCN (decorin)
- SPRY1 (sprouty RTK signaling antagonist 1)
- GRB2 (growth factor receptor bound protein 2)
- FGF2 (fibroblast growth factor 2)
- FGR (FGR proto-oncogene, Src family tyrosine kinase)
- FN1 (fibronectin 1)
- NEFM (neurofilament medium chain)
- FGF8 (fibroblast growth factor 8)
- LORICRIN (loricrin cornified envelope precursor protein)
- CKM (creatine kinase, M-type)
- GYPE (glycophorin E (MNS blood group))
- IHH (Indian hedgehog signaling molecule)
- ADO (2-aminoethanethiol dioxygenase)
- ALPG (alkaline phosphatase, germ cell)
- ALPP (alkaline phosphatase, placental)
- ALPL (alkaline phosphatase, biomineralization associated)
- TWIST1 (twist family bHLH transcription factor 1)
- PGRMC1 (progesterone receptor membrane component 1)
- TGFB3 (transforming growth factor beta 3)
- IRF6 (interferon regulatory factor 6)
- COL2A1 (collagen type II alpha 1 chain)
